ZNF12 (zinc finger protein 12)
Homo sapiens, ChEA3 tissue library, liver

Content: genes co-expressed with the factor in samples of this tissue

Co-expressed genes (300):
SMARCAD1, RBAK, KCNIP4, SP3, KIDINS220, SNX13, MAP3K7, TNKS2, MIOS, PAFAH1B1, EFCAB7, TCF12, ZNF658, MTREX, STRN, CAPRIN1, MKLN1, ZSCAN12, UBR5, HIPK3, KLHL9, SENP6, ATP5PBP5, DDX17, DNAJB14,
ZNF484, ZNF721, ZNF510, KLKP1, CHSY1, MTX3, DDHD2, SMARCA5, SPOCK3, BRWD1, IBSP, RPL7AP10, POLR2M, ZMYM4, PPP6R3, SPAG9, PRDM11, MSANTD2, PANX3, TRPM7, SUZ12, MEPE, TOP2B, API5, KLK2,
RLF, ABCA11P, PTAR1, DDX24, DCHS2, BRF2, AC072052.7, RP11-124G5.2, SPRR2D, THRAP3, LIPI, ZNF225, ZNF304, TOGARAM1, CDRT15P2, DMP1, IREB2, ZFYVE16, ZRANB2, SMC5, HECTD2, HAUS6, PCSK2, ALX4, MATR3,
TMSB4XP8, ZNF235, SMAD6, ZNF627, RIF1, CACNA1I, AC000041.10, TRIP12, TRAF6, ISM1, ZNF658B, ZNF654, QSER1, ZNF197, CDK13, CTTNBP2, SLK, EXOC5, ABRAXAS2, CEBPZ, PKN2, RANBP6, INTS2, ACAP2, CAND1,
OR7E154P, SPIN1, FBXO30, R3HCC1L, CYTH3, RP11-216M21.4, SPTLC1, RP11-330M2.3, GABRA4, TTC17, SECISBP2L, ZNF644, GTF2H1, DDX6, ZNF146, NUP54, AKAP10, VEZT, SLC71A2, G2E3, PIKFYVE, ZBTB6, CEP97, EDRF1, FEM1B,
CSTF3, VIRMA, ZNF227, RPS6KB1, THAP12, HNRNPK, RP11-304F15.5, RSBN1, TMEM106B, ANTXR1, PHF21A, OGN, KRTAP6-2, GTF3C3, TOPORS, GAPVD1, PTPDC1, RBM27, RBM12B, SOCS4, LNPEP, WDFY3, ZNF594, MCMBP, SLC30A6,
COL6A4P2, DHX15, CTD-2367A17.1, TASOR2, RP11-290D2.5, ATG13, USP32P3, DPP8, SYNCRIP, KLHL11, LTN1, C1QTNF7, LAMP5, ZFP91, NCBP1, ZMYM1, TRIM44, RANBP2, SCAF8, CELF3, BTBD7, RNF169, ZDHHC21, CKAP5, RAD54B,
TNKS, WRN, S100PBP, AKAP11, PHF10, CEP120, U2SURP, RICTOR, KIAA1143, RIC1, IQCB1, ERCC6L2, NAA25, PTX4, AMBRA1, RP11-973N13.5, RP11-627D16.2, RYK, RMP64, BNIP3P41, UHRF2, SCAF11, AP4E1, BTAF1, SMCHD1,
SF3B1, SETX, MFAP3, KRIT1, RLIM, CACUL1, CCNQP3, MTAP, STXBP5, EPS15, ZZZ3, KDM3B, WDR26, ZNF441, GABPB1, EXOC1, KLHL28, WDR5B, ZNF207, OSBPL8, TBC1D23, ROBO3, ANKRD13C, PCNX4, ZNF14,
BACH1, PIK3C3, UBTFL8, RAB11FIP2, MAP3K1, RRAGC, ZNF260, SPRR2C, CTDSPL2, ARHGAP19, CCNT1, APC, PRPF39, LORICRIN, ZNF317, OMD, FXR1, FUBP1, ATM, VPS13A, ATP6V1C1, RP11-673E1.3, TRIM33, TASOR, PGM5,
RASL11B, ZNF649, MAK16, ICE1, MFN1, ADAM17, CAPN7, CLTC, COL11A2, MED13, BCLAF1, ZBTB44, GTF2A1, TMX2P1, ZNF25, SDHDP6, RBFOX2, OGA, SLC16A1, PDS5A, AP000866.1, TMEM161B, SP4, ZKSCAN8, RBMS3,
RALGAPB, NUP133, DYRK1A, CLASP2, ASPN, NSD3, EPM2AIP1, ZNF45, UBXN7, CDK15, WDR3, MTCO3P29, ATP11B, NAF1, XPO1, PAXBP1, HIPK1, COPS2, RAB23, SPTY2D1, DHX9, SMARCA2, SMAD5, PICALM, FAR1
